acatalasia
Rattus norvegicus, Alliance of Genome Resources disease annotations

A peroxisomal disease characterized by loss of catalase activity in erythrocytes that has material basis in homozygous mutation in the CAT gene on chromosome 11p13.

Identifier: DOID:2582
Synonyms: acatalasemia; Acatalasemia Japanese Type; Acatalasemia Swiss Type; Catalase Deficiencies; Catalase Deficiency; CAT-RELATED CONDITION
Parent terms: is a peroxisomal disease
Evidence codes: IEA electronic annotation

Associated genes (1):
- Cat (catalase): implicated via orthology, IEA based on CAT (Hsa), Cat (Mmu)
